GO term: 5-alpha-androstane-3-beta,17-beta-diol dehydrogenase (NADP+) activity
Species: Mus musculus
Database: Gene Ontology annotations
Description: Catalysis of the reaction: 5-alpha-androstane-3-beta,17-beta-diol + NADP+ = 17-beta-hydroxy-5-alpha-androstan-3-one + H+ + NADPH.
Identifier: GO:0047024
Synonyms: 5alpha-androstane-3beta,17beta-diol dehydrogenase activity
Parent terms: is a 3-beta-hydroxysteroid 3-dehydrogenase (NADP+) activity
Aspect: molecular function
Evidence codes: EXP inferred from experiment; IBA biological aspect of ancestor; IDA direct assay; IEA electronic annotation; IMP mutant phenotype; ISO sequence orthology; ISS sequence or structural similarity

Genes annotated directly (6):
- Akr1c21 (aldo-keto reductase family 1, member C21): enables, IMP PMID:20124700; ISO
- Hsd17b6 (hydroxysteroid (17-beta) dehydrogenase 6): enables, IDA PMID:10537158; IEA; ISO
- Hsd17b7 (hydroxysteroid (17-beta) dehydrogenase 7): enables, IDA PMID:12732193; IEA; IBA; ISO
- Hsd3b1 (hydroxy-delta-5-steroid dehydrogenase, 3 beta- and steroid delta-isomerase 1): enables, IEA; ISS; ISO
- Hsd3b4 (hydroxy-delta-5-steroid dehydrogenase, 3 beta- and steroid delta-isomerase 4): enables, EXP PMID:8145763; IEA; ISO
- Hsd3b5 (hydroxy-delta-5-steroid dehydrogenase, 3 beta- and steroid delta-isomerase 5): enables, EXP PMID:7491113; IEA; ISO

Genes annotated directly: enables, ISO (12):
- Akr1c12 (aldo-keto reductase family 1, member C12)
- Hsd3b2 (hydroxy-delta-5-steroid dehydrogenase, 3 beta- and steroid delta-isomerase 2)
- Hsd3b9 (hydroxy-delta-5-steroid dehydrogenase, 3 beta- and steroid delta-isomerase 9)
- Hsd3b6 (hydroxy-delta-5-steroid dehydrogenase, 3 beta- and steroid delta-isomerase 6)
- Akr1c19 (aldo-keto reductase family 1, member C19)
- Akr1c6 (aldo-keto reductase family 1, member C6)
- Akr1c14 (aldo-keto reductase family 1, member C14)
- Akr1c13 (aldo-keto reductase family 1, member C13)
- Akr1c20 (aldo-keto reductase family 1, member C20)
- Akr1c18 (aldo-keto reductase family 1, member C18)
- Akr1cl (aldo-keto reductase family 1, member C-like)
- Hsd3b3 (hydroxy-delta-5-steroid dehydrogenase, 3 beta- and steroid delta-isomerase 3)
